Compounds and their targets, Probes & Drugs
Organism: Homo sapiens
Each line gives the genes, then the name.

SPHK2 (inhibitor; biochemical pActivity 6.45; cellular pActivity 6.44); SPHK1 (inhibitor; biochemical pActivity 8.57; cellular pActivity 8.5) -> PF-543
SPIN1 (biochemical pActivity 5.16) -> PD144492
SPIN1 (biochemical pActivity 5.18) -> PD144498
SPIN1 (biochemical pActivity 5.21) -> PD144494
SPIN1 (biochemical pActivity 5.68) -> PD144488
SPIN1 (biochemical pActivity 5.95); EHMT2 (biochemical pActivity 5.51) -> PD144501
SPIN1 (biochemical pActivity 6.22) -> PD144497
SPIN1 (biochemical pActivity 6.41) -> PD144495
SPIN1 (biochemical pActivity 6.47) -> PD144496
SPIN1 (biochemical pActivity 6.82) -> PD144491
SPIN1 (biochemical pActivity 7.03) -> PD144493
SPIN1 (biochemical pActivity 7.23) -> PD144489
SPIN1 (biochemical pActivity 7.32) -> PD144490
SPIN1 (cellular pActivity 6.41) -> PD144760
SPIN1 (inhibitor; biochemical pActivity 5.52) -> EML631
SPLA (inhibitor; covalent) -> PD194553
SPLA (inhibitor; covalent) -> PD195321
SPND (substrate; covalent) -> PD195600
SPND (substrate; covalent) -> PD195601
SPNS2 (inhibitor; biochemical pActivity 5.71; cellular pActivity 5.71); SPHK2 (cellular pActivity 4.52) -> SLF1081851
SPNS2 (inhibitor; biochemical pActivity 7.03) -> SLB1122168
SPNS2 (inhibitor; biochemical pActivity 7.29) -> SLF80821178
SPOII (inhibitor; covalent) -> PD059901
SPOP (cellular pActivity 6.02) -> SPOP-IN-2
SPPL2A (cellular pActivity 6.96); SPPL2B (cellular pActivity 6.37) -> SPL-707
SPR (biochemical pActivity 6.68) -> PD217023
SPR (biochemical pActivity 9.0; cellular pActivity 6.76) -> QM385
SPR (inhibitor; biochemical pActivity 7.96) -> SPRi3
SPRA (inhibitor; covalent) -> PD195221
SPRA (inhibitor; covalent); CBP2 (inhibitor; covalent) -> PD195225
SPTLC1 (cellular pActivity 6.28) -> PD128034
SPTLC1 (cellular pActivity 7.15) -> SPT Imidazopyridine 1
SPTLC2 (biochemical pActivity 9.29; cellular pActivity 9.15) -> SPT-IN-2
SPTLC2 (cellular pActivity 8.92) -> ALT-007
SPTSSB (inhibitor; biochemical pActivity 5.77) -> compound 18 [PMID: 32330443]
SQLE (biochemical pActivity 5.0) -> FUROSIN
SQLE (biochemical pActivity 5.1) -> MALLOTINIC ACID
SQLE (biochemical pActivity 5.16) -> PD179049
SQLE (biochemical pActivity 5.27) -> TRISNORSQUALENE DIFLUOROMETHYLIDENE
SQLE (biochemical pActivity 5.38) -> Ethyl gallate
